Set: Central Sleep Apnea Syndrome
Species: Homo sapiens
Database: Harmonizome dataset DisGeNET Gene-Disease Associations
Link: https://www.disgenet.org/browser/0/1/0/C3887547
Set type: disease
Association: gene-disease associations curated from genetic association studies
Measurement: genetic association by data aggregation from genome-wide association and other genetic association studies

Genes (11):
PSG5 HSPA9 PHOX2B EPO TPO REM1 HSPB7 CSH2 ERCC8 CSH1 LEP
